Organism: Danio rerio
Source: FishEnrichr library Phenotype GeneRIF Predicted zscore
Set type: genes predicted for the term from their co-expression with genes already linked to it

Genes (97):
epha4a fzd7a hmcn2 nkx2.7 tfap2c wls yap1 gli2a her8a lama5 kdm6ba cers2b fzd2 myf5 efemp2a nrarpa smo csad vangl2 pard6gb cdh2 alcamb jam3b ybx1 ptch2
lama1 fbn3 dld efnb2b greb1 plod1a cdon igf2bp1 gli1 zeb1b vclb tfap2a ajuba mdka ewsr1a gli2b nkx6-2 net1 zbtb16a flncb sulf1 sec31a nr2e1 foxc1a col4a5
dlx3b sox9a meox1 erbb2 boc dla hoxd4a serpinh1b ephb4b cldn5a wnt5b col4a6 frem3 hoxb1a cdkn1ca lfng ephb4a neurog1 frem1b smad1 dag1 tbx2b amotl2a krt8 fras1
lamb1a znf503 creb3l2 cxcl12b ackr3b cemip2 mmp15b lrp5 meis3 col18a1a myh10 dlc akt2 hoxc9a ntn2 notch3 cyp2aa9 gpc4 hoxb8a fgfr2 nog1 meis1b

Gene set: rhombomere 6
